progressive myoclonus epilepsy 4
Danio rerio, Alliance of Genome Resources disease annotations

A progressive myoclonus epilepsy characterized by progressive myoclonic epilepsy often associated with renal failure that has material basis in homozygous or compound heterozygous of mutation in the SCARB2 gene on chromosome 4q21.1.

Identifier: DOID:0111444
Synonyms: action myoclonus-renal failure syndrome; AMRF; EPM4; myoclonus nephropathy syndrome; myoclonus-nephropathy syndromes; progressive myoclonic epilepsy 4
Parent terms: is a autosomal recessive disease; is a kidney failure; is a progressive myoclonus epilepsy
Evidence codes: IEA electronic annotation

Associated genes (3):
- scarb2a (scavenger receptor class B, member 2a): implicated via orthology, IEA based on SCARB2 (Hsa)
- scarb2b (scavenger receptor class B, member 2b): implicated via orthology, IEA based on SCARB2 (Hsa)
- scarb2c (scavenger receptor class B, member 2c): implicated via orthology, IEA based on SCARB2 (Hsa)
